ITP biosynthetic process
Canis lupus familiaris, Gene Ontology annotations

The chemical reactions and pathways resulting in the formation of ITP, inosine triphosphate.

Identifier: GO:0046042
Synonyms: ITP anabolism; ITP biosynthesis; ITP formation; ITP synthesis
Parent terms: is a nucleoside triphosphate biosynthetic process; is a purine ribonucleotide biosynthetic process; is a purine ribonucleoside triphosphate biosynthetic process; is a ITP metabolic process
Aspect: biological process
Evidence codes: ISS sequence or structural similarity

Genes annotated directly (1):
- NME1 (non-metastatic cells 1, protein (NM23A) expressed in): involved in, ISS
